Organism: Drosophila melanogaster
Source: Gene Ontology annotations
Aspect: biological process
Evidence codes: IBA biological aspect of ancestor; IEA electronic annotation; ISS sequence or structural similarity

Genes annotated directly (4):
- CG3999 (uncharacterized protein): involved in, ISS; IBA
- CG6415 (uncharacterized protein): involved in, ISS; IBA
- Dld: involved in, ISS
- ppl (pumpless): involved in, IEA; ISS; IBA

GO term: glycine decarboxylation via glycine cleavage system
The chemical reactions and pathways resulting in the breakdown of glycine by oxidative cleavage to carbon dioxide, ammonia, and a methylene group, mediated by enzymes of the glycine cleavage complex.
Identifier: GO:0019464
Parent terms: is a glycine catabolic process
